Relations of Homo sapiens C1QL1 in MSigDB transcription factor motif sets, through Pathway Commons

C1QL1 has its expression controlled by CEBPA; CEBPB; EBF2; HOXA3; MEIS1; PAX4; REL; RELA; SP1.